Organism: Homo sapiens
Source: TFLink, small- and large-scale evidence (part 2 of 2)

Targets, continued:
LHX5, HECTD2, RPL32, MRPL21, NGFR, KCNK5, STEAP1B, TNS1, FANCC, SYNM, FIBCD1, BACH1, UPK2, SLC66A3, DCDC2C, ANKAR, ANKRD54, EMB, MAD2L1BP, SH3GL3, MAP2, RER1, TPBGL, OAZ1, ARHGAP21,
THAP1, GOLGA7B, NCOA5, RPL24, RAPGEF6, HLA-DMA, DUOX2, MTF1, ACOXL, PARD6B, NUDT2, VMA12, PTPRG, EMC3, SPAST, UNC119B, RNF115, SYT4, CCDC69, COQ8B, CDK20, PAXX, NKX2-5, ATPAF2, SS18,
SDC3, KCNMA1, ARL5A, P3H4, TMEM108, SLC16A14, PIK3R2, RAP1GAP, NID1, TTC7B, CHST11, PRAC2, UBE3D, RCL1, NPHP4, PINK1, KBTBD11, EIF3D, JADE2, LIMCH1, JAGN1, SLC9A3, SRRM2, PTPRM, PRIMPOL,
MARK4, SLC8A2, ZDHHC14, SLC35B2, CRACDL, SOS1, KLHL26, PAX2, CACNG2, RIPK2, MED16, CREBBP, IGHMBP2, IMPA1, KLHL42, DDHD2, HIP1R, HBP1, TBKBP1, GGNBP2, MED14, TMEM9, NAV2, DPPA4, YARS1,
SNAP47, PLCB1, WASF2, USP2, LETM1, PTRH2, TRBJ2-3, NEDD8, BFSP1, TAGLN2, EMILIN2, HOXB7, NMRK2, MYRIP, NOP53, FRS2, TESMIN, ENPP1, B4GALT3, RNF19B, RBM4, ZNF579, RPS5, HMOX1, SNAPC4,
RYK, TRIM24, WDR6, HS3ST1, ATR, MORN4, GAL, DPM3, REPIN1, PVR, RMND1, PIGH, PARVB, VPS13B, IGSF3, BIRC6, TPCN1, GAP43, KCNIP4, RAB23, FUOM, RABGGTA, NFKBIE, NOVA1, CCDC136,
YIPF2, HIPK2, MAPK8IP1, COL17A1, ADAMTSL3, TERF2IP, CALM2, LRRK2, MAP2K5, TMC4, MACF1, GCGR, NXPH4, DALRD3, TP53I13, GRIP1, PPOX, ST3GAL3, TRMU, RBM27, LY6K, ADCY7, CDK9, SLC8A1, AUTS2,
SFRP5, ATOSA, JPH4, PDHX, ZNF846, FEZF2, CDC73, REXO1, BAIAP2, CPSF2, SEMA4C, DEPDC1B, PPIL4, SMARCD3, ANKK1, ARHGAP12, ZNF57, CAMK2N1, TLL1, NIPAL1, ZNF620, GADL1, ZSCAN5A, KARS1, LYPD5,
CRLF1, SHOX2, ANKRD33B, ITGB2, DEDD, PYCARD, VCP, RRBP1, ISL2, AKAP7, PTK7, ORC2, LIFR, IL4R, USP40, SHROOM1, NANS, ANO2, PLOD1, UTRN, BTNL9, ZCWPW2, ZNF821, CCDC92, PSMD1,
ATP6V1E2, STAT1, RDX, TRIM52, PNRC2, PUSL1, NUCB2, BRI3, TTBK1, CRB1, ZNF664, VSIR, GABRA4, CHD2, TBCD, MB21D2, GABPB2, UBE2R2, BTF3L4, TBPL1, HNRNPL, PDK3, P2RX2, ABHD3, SMC3,
MARCHF11, ZNF251, CALM3, SMPDL3A, TRPM6, CLK3, RASSF4, GUCY1B1, RNF141, NFS1, ACTN4, LRFN4, EIF2D, TP53I11, EGFL8, IPO13, C2CD4A, SPIRE2, COL24A1, JMJD1C, PROM1, AMPD2, SLK, SPRYD7, PHF20L1,
SPATA20, RNF44, DET1, SEC24B, RPS4X, CDC34, LMNA, LRRC20, BTRC, SLC25A51, LEPR, EPS8L1, EMX1, FOXB2, BCAR3, TPPP, VSTM2A, CEP131, CNOT6, MXI1, MMP25, ADORA2A, CPSF6, SPAG6, ENTREP2,
TRAPPC6A, PHB2, TMPRSS12, TAAR6, DPEP1, NAA20, ZBP1, GPR150, EPN3, HADHA, ZBED6, HSP90AA1, CYSRT1, MRPL11, BRSK2, ATP6V0D1, CYB5B, PXDC1, MTCL2, SRD5A3, POLR1B, ADAMTS19, VAX1, CDH10, LRRC8C,
PHLDB1, SEC63, TTLL9, TMEM39B, SLC7A11, ACSS1, CCDC85C, DMRT1, NKX2-1, PELP1, CFAP99, NOTO, CIMAP1B, ZNF596, BLOC1S3, RCC2, NRG1, ING3, TCN2, ZFPM2, ZFAND3, KMT5C, USP3, ATP2A3, LDLRAD3,
ZNF106, COP1, SLFN13, CDKN2C, ZNF805, NRXN2, ARHGEF40, COG3, HVCN1, GLOD4, CXCL12, KCNAB1, SPMIP6, LHX6, IMMP2L, CACNA1E, DLGAP2, PDLIM2, METAP1D, PPIL6, UMAD1, DNAAF6, TNFRSF10C, CBX2, VEZF1,
PCBP2, MON1A, GEMIN7, PIAS3, SNX33, DHX57, POMC, TNRC18, HACD4, TMEM131, CAND2, ANO7, INAVA, PPA2, TIMP1, PCSK6, ST3GAL1, PEDS1-UBE2V1, RNF207, AFTPH, CCNG2, PROX1, MTCL3, MT1E, VDAC1,
NPAS1, CASP3, NR2F6, ARMCX3, PBK, ATG10, MYO5C, ZMIZ1, PPP1R13B, GMPR2, C9, TTC39A, PARD3B, TMED9, SYT8, FGF5, ATG16L1, SMAGP, USP20, FOXO3, MADD, EHMT1, PHACTR2, ANP32B, OTUD3,
SAXO1, GJA3, C9orf50, PPP1R3G, PRR7, CNBP, TMEM63A, TMEM131L, UBE2L3, TST, PDCL, CBX4, FBXO34, DTWD2, TGIF1, MTMR9, DPP7, GAS1, TTLL11, MTFP1, PROKR1, ZBTB34, GAD2, PIGB, CDIN1,
UBE2N, PAQR3, MND1, CDH2, CFL2, LMBR1, ZNF324, PPP1R3B, NEUROG3, GPR21, NR4A3, PRKCH, SEC62, OSTF1, CAV1, MKX, ZFP62, TUBGCP3, GALNT18, EP400, FRAS1, MINK1, KIF16B, INTS3, GLYR1,
ELOA, FAM107A, GFY, CDK6, KRT23, KIAA0513, GABPA, SLC24A1, PCED1A, CEACAM1, HOXA11, CARD19, ESRRB, MARCHF3, C8orf58, AVPR1A, CCN1, LY6H, HMGA2, ALAS1, GSX2, CREB5, OPCML, OLFM2, ARFGEF1,
SLC25A20, PRDM11, MTFR1L, SKIL, MATK, AMOT, NANOS1, SLCO1A2, PTMA, G3BP1, IZUMO2, CEP295, DPAGT1, TAB2, TCF24, GREB1L, TMEM132D, USP10, TDRD7, RGS12, ARPC2, CYTH3, DUSP9, SMAD7, FAM91A1,
CEP57L1, STX17, SMPD2, CER1, ADAP2, ITGA5, OSR2, CASTOR3P, UTP15, C1RL, SHLD2, KCNJ5-AS1, CCNK, CRABP2, SMO, SSBP4, NLGN2, NUDT3, RECQL5, CHCHD7, SLC7A10, FGF3, MEX3C, EXOC1, GAPDH,
CAPZA2, SYT15, PPP4R1, SEPTIN3, NOB1, FRMD4B, TRAF7, CSRNP2, HECW1, PHRF1, TP53I3, PACRGL, COMMD8, UBXN2A, PLIN2, PPP2R5C, CARNMT1, HDHD5, NCAPG2, PAQR9, NADK2, MTR, NEK8, NECTIN2, RFESD,
YAE1, CACNA1D, NOP16, CDK17, PCCA, YOD1, STRA6, PLEKHM3, PUS3, CAMK1D, DNAH3, RHBDL3, F7, MT1X, ZSCAN31, KIFC2, TRBJ2-1, COXFA4L3, C18orf21, SMNDC1, PRSS23, ANKRD40, CLCN4, DAPK1, PRR5,
KMT2A, MYEF2, YWHAH, NUDT5, CDH3, SYT7, LIN28B, TDRD6, SIX2, COL4A2, DPF1, COL9A3, ATAD2, PRICKLE2, UCHL3, HMSD, ATP2B4, FEZF1, NFIC, GUCD1, ARHGDIG, ABLIM3, DISC1, MACROD1, ONECUT2,
ITGB8, TARS2, B3GNT5, UFM1, SFMBT2, APBA1, SOCS4, FAF1, WIF1, GVQW3, NUP210, ONECUT1, VEPH1, HNRNPU, RBM47, ERBIN, ALKAL2, TBX4, TWSG1, YIF1B, NFATC3, SRC, HOXD13, BOD1L1, CIMAP3,
BCL2L13, GORASP2, GFRA2, SIVA1, GDF10, FRMD5, FBXO42, TNFAIP1, RANBP17, KCTD14, FNTA, PM20D2, RPL27A, WDR73, HLCS, CHD9, DSTYK, NRBF2, ARHGEF10, C1orf56, PHAF1, TGFBR1, FRRS1, ATXN7L1, ZNF749,
RNF103, CUX1, CLK2, SHISA9, PRDM6, KLHL21, CHAC2, STC2, RAPGEFL1, PWP1, BTAF1, EEF1D, C1QTNF8, AP4E1, ERCC1, MAGI2, PEX1, RGS7, HSPA8, VMA21, ESRRG, DZIP1L, TMEM145, USP11, MUC6,
SUMF1, NUB1, KLHDC4, CRAT, PIP5K1B, C1QL2, RPL29, ZBTB21, PDE5A, HSPA12A, TDRD10, KLF14, GALNT16, TMEM225B, SHH, RASIP1, LRP12, POMGNT1, DTL, RBM24, MAP2K4, MAP3K3, ADGRB2, MAPK10, TRIB2,
PALD1, NRBP1, KDM5C, ARF3, GPD2, NSD3, SETD2, ILK, GDPGP1, EVI5, TMEM248, C8orf34, RGS9BP, SNTG1, SYNGAP1, TGFBRAP1, SLC40A1, NOL4, LRRC4, PBX3, TMEM222, ANGPTL6, EIF1AD, METRNL, FOXN3,
PAX1, ISY1, ADRA2B, DCP2, CNTNAP2, CDC45, RNF8, DNMT1, NFKB2, FOXA3, PGAP6, NAV1, MCM7, ZIC1, LFNG, RERE, CYB5R3, HECW2, CD3G, BAZ2A, PDS5B, KLF10, SULF2, PRKCB, AP4B1,
PTPN18, DIXDC1, PPP6R1, IMPG1, TAL1, YBEY, POFUT1, TXNRD1, TRIP10, ARHGAP22, PLEKHG3, FGFR4, FAM13C, R3HDM2, MAPKAPK5, HMG20B, SPINDOC, EPB41, DOK1, SGO2, RFTN1, STIM2, AHNAK, NGEF, SERTAD3,
PRAG1, SLC30A1, TLE4, TPD52L1, IRX5, MED17, CLN6, HPS1, MFSD6L, LSM2, PPP1R26, ECI2, POLR1D, CLPTM1L, CSAD, PLXDC2, DGLUCY, MIER1, TNS2, BAP1, D2HGDH, DSP, CCT6A, BTC, MDGA1,
LOX, MED13L, LMO3, INTS14, DLX1, TMEM203, NPAS2, WWC3, RPL26, TRBJ2-2P, CRTAC1, ADM, RAP2A, GABRB1, SDE2, PLAC9, CHN2, RAB11A, RC3H2, GDAP1, CCDC66, TOB1, PDE1C, PAXIP1, PTGS2,
MAPRE2, E2F7, FOXP4, NRG4, MPP1, ZNF385A, CYP11A1, DRAP1, PHYHIPL, SEPTIN9, RYBP, OPRK1, GABRB2, NFATC4, SEMA5A, RUFY2, CIB1, APOBEC3G, ST6GAL2, EBF4, NTSR2, NR0B1, SLC9A7, ADCYAP1, DARS2,
EEF2KMT, RAB2A, URB2, TRBJ2-2, SMIM20, TBX18, HIC1, SEMA5B, BANK1, EFNA4, CNIH3, DENND5B, ESRP2, GTF2H1, DSCC1, ARX, STOX2, GARS1, BNIP1, PFN2, MCTP1, CGB7, C11orf87, SNX32, SLC18B1,
C17orf58, CFAP97D2, BOD1, TMEM171, SNUPN, BDP1, GNL3, GMDS, TYMS, KRTAP10-12, SUGT1, FILIP1L, DUSP6, MYH14, KCNH7, ZBTB42, CHSY1, DGAT2, ANKLE2, DGKE, RBM48, SSH1, GALE, GREM1, DNAJC10,
SLCO3A1, ADGRL1, PIDD1, GTF3C5, C2CD5, MMGT1, SHISA2, HEBP2, HS3ST4, ATL2, SLC1A2, HESX1, NDUFC2-KCTD14, ASIC2, CLSTN2, DNMBP, FIBP, EPRS1, CRX, RUFY3, MTMR10, DHX36, COA8, ARFGAP2, RFX7,
PTP4A1, FIBIN, CXXC4, C9orf78, PAIP1, CALM1, KLF16, MIDN, INHBA, PDGFD, PUM3, PRDX4, SMC1B, TBXAS1, LINGO1, PDE2A, DHFR2, MYH10, MYO15B, PAX5, ATRNL1, PLLP, MAP9, ZDHHC2, GNAI2,
MRM3, ZDHHC21, FEZ2, TLK1, NEDD4, ARHGEF37, CERS5, TNFAIP2, MCOLN3, KIF1C, NAA38, PLAGL2, BARX1, TEPSIN, PPP2R2B, TSC22D1, SLC35F1, CIP2A, ANKDD1B, BCL2L11, GSAP, TRBJ2-4, JAKMIP3, TCF7, ABCD4,
NOL10, SH2D6, WHR1, ANKRD28, RANBP6, PEX13, HSF1, CIBAR1, CRIM1, TMEM121B, EIF4G3, NDUFB1, RARA, SRCIN1, ELMO1, MT1H, SCRN3, LMO2, RILPL1, UBE2E3, FUNDC2, GDI2, SLC25A35, CR2, CCND3,
ZNF292, EFNA5, GPR78, OVOL2, CREB3L2, KCTD13, RSRP1, REV1, HOXA13, SLC22A6, ACTMAP, BRD3, CEP170B, PTDSS2, DMKN, EPB41L2, SPEM3, GPX3, NSUN3, PIKFYVE, SLC25A6, OSBPL10, GGACT, RAB27A, JPH3,
SCLY, UNC5D, GHR, YY1, DMXL2, GH2, IKBKG, SLC25A14, SGMS1, ACD, FBXL2, FAM120A2P, RCOR1, ZNF576, SH3YL1, AQP11, TMEM45A, TMEM200B, CFAP206, CERS6, KCMF1, ZC3H7B, DUOXA2, PPP2R2D, WDR17,
VIM, AGK, CALB2, KCNK10, SESN1, SMAD3, EFHD1, ADGB, TLCD2, ZNF778, DIP2A, TRPM3, C2orf15, MMADHC, PDS5A, SPCS3, PLOD2, HEXA, PLPP3, HLA-F, SIGLEC15, KIF3A, CD47, RBM46, PRRG4,
EIF2AK1, SEPTIN11, HIKESHI, UBE3C, SNX7, NMD3, OTOP3, HIF3A, FASTKD3, DLG5, CBX6, ANKRD11, NHLRC1, NGDN, ZNF710, MIXL1, MROH1, ACBD5, DYNLL1, SMIM10L2B, KMT2C, CDS2, DST, NDE1, DUSP15,
LRRC14, SNAP23, DPY19L4, NALCN, CATSPERZ, TMEM263, BSCL2, NKIRAS2, CAAP1, SOX13, FBXO9, MIGA1, FAM47E, PSMG4, ZNF333, RPIA, ANXA5, IFT56, NEK9, CHCHD6, GPR6, PPARA, P4HB, MBNL1, GALNT4,
TSPAN4, RRP15, MDM2, ZDHHC8, MRPS33, H2BC11, GBX1, ZFP36L1, LPAR1, ATG12, CCER2, SNX12, NOSIP, SYT2, ERRFI1, RCC1, SF3B4, CDC50A, RASAL1, C1orf53, RRAGC, TSPAN5, GAMT, SGMS2, PHIP,
TSPAN12, COL18A1, DHX30, ARHGAP23, SCAND3, PRKCE, ANKRD63, COX17, FHOD3, GNB2, TNK1, VPS26C, PNKP, TMEM150A, AHCY, ERLIN2, DUT, TMEM164, COX11, AMOTL2, RSAD1, RPP25, RNF217, ABCA7, PPP1R13L,
TSEN34, SPATA3, SAFB, FXN, SPACA6, PTCHD4, SVOPL, CASP4, KIAA0753, MKRN2, VPS37D, CHGB, DYRK1A, ARL14EP, PPM1H, HPS5, GPR3, LEMD1, ZBTB7B, CAPN14, NEUROD4, SAMD3, SMARCA2, ANKRD13A, MMAA,
GTF2F1, PES1, IGF2, LRBA, SEMA6D, TMEM97, TRUB2, GRM8, GSTP1, QKI, FBXO28, DYRK3, ATP6V1C2, MAPDA, ADRA1D, FOXD1, PIK3CD, ZNF24, PNMT, GAS2, KIT, TENM2, ZNF140, SLC2A9, CENPN,
ITM2C, VAMP5, PLGRKT, SOCS2, DIPK1A, CPEB2, GKAP1, IRX3, VIRMA, USP44, PTCH2, C8orf76, RPL30, ABCA5, RPL13, PTOV1, CDKL1, TUBG2, GLRX5, SNTG2, ZNF174, NFATC1, BRPF1, JPT1, ARHGAP25,
RNF216, NLGN1, WDR3, TCEA2, YWHAE, SLC30A2, ETV2, RPP40, TJP3, MEF2C, TRPA1, NCAM2, TSHZ3, ESPN, LMAN1, ADGRE3, MEF2A, DEPP1, CLASP1, CFAP90, MRPL38, ZSCAN32, POLR1G, FAM120C, COQ5,
RNPS1, CTNNA1, UBE2G2, ADORA1, PDE6D, SLC44A2, FGF8, TUBB8, KMT5B, KIF2A, URGCP, LYAR, KCTD15, SNCB, SFRP4, GNB4, ABAT, SH3RF1, HERC3, NELFCD, CUZD1, DUSP28, TMEM260, ZNF740, DLG2,
ADAM12, ADAR, PRKD1, OCEL1, RAD23B, CPSF4L, CHRNB1, RIMKLA, PPFIA4, NR4A1, IL10RA, ERF, DOCK4, PAK1, ANKRD50, INTS13, HS1BP3, CAMKV, TET1, SMAD2, FAM50A, CDK4, RFX1, ZNF780A, CDH8,
TMEM105, MEIS1, DLL1, RASGEF1B, ZIC2, BICD1, PPP6R2, FERMT2, ZFYVE9, TOB2, ISG15, PARD6A, IST1, NRP1, HRK, NUDCD3, PRDM16, SETD9, PLEKHA7, MSI1, GYG1, JMJD4, NMU, TICAM2, AKR1E2,
PGM3, SELENOV, SHISAL2B, CSH2, DRC10, PAX6, ZNF572, PTPRD, FBXO36, MTA3, BCAT2, THUMPD1, BTBD6, FBXO27, THEM4, WNT7A, CEPT1, NEK4, NTM, SLC15A2, CACNB2, EOLA2, AATF, ALS2, PCID2,
SLC9A5, LDHA, RIBC2, HCN1, PCDH7, MDC1, ELAVL1, LIMS2, MED26, FKBP14, ASTN1, ANAPC10, RAB40C, PHF23, ZFHX4, CLUH, PCOLCE2, RABGAP1, KCNJ3, SRGAP1, SEC61A2, COL8A1, KCNMB4, MON1B, OCRL,
PLAG1, QSOX1, CENPH, TASOR, MT2A, HACE1, BEND4, ATP6V1H, CCNH, LDLRAD4, ELAVL4, GPRIN1, CD276, BAZ2B, IFT20, CNTNAP3B, DGCR2, SPTAN1, CSPG4, INSIG1, PTPA, SPX, UBE2B, EPHA5, SMYD3,
ZNF814, TAF5L, AP2A2, ZMYND8, CKB, SERP1, KCNA2, DNAJB14, SLC11A2, OTX2, CELSR1, DSTN, IL11, ATF5, CRYBA2, THOC7, C15orf40, CMC2, PKP2, TATDN3, USP46, SSB, FBXW7, FANK1, RHOB,
ILF3, NTRK2, THBD, ZNF536, RPS6KA2, DKK1, FAM219B, VPS54, TMT1A, EPHA3, UTP3, DTX1, NTN1, GPR132, BZW2, CCDC71L, ZBTB7A, DVL2, GALNT3, PTPN13, MYO3A, GPBP1, AP1B1, FNTB, MCRIP1,
ADSL, CHD1L, SEMA6A, REST, LRRTM3, RPRD1A, PPFIA2, NLGN4X, TRAM1L1, AGBL3, BATF2, RTTN, IGFBP7, TSPAN3, MED12L, NDUFS3, TMEM50A, PLEK2, IKZF2, CABYR, DAG1, CHIC2, FLOT1, PRH1, CAMTA2,
TENT5A, SLC9A6, NAA25, CENPT, TTLL7, SMCHD1, PDGFRA, ADAT2, TMC6, C9orf43, DHX32, TMSB10, CC2D1A, EBF2, RNF220, SLC7A5, NKAIN1, INTU, FAT1, DZIP3, PLAAT3, RFX8, BZW1, INPPL1, CPAMD8,
DHRS4, C17orf113, AFF4, LSM8, HSD11B2, RECK, RBP1, RFC3, ARFIP1, DOK6, TBC1D14, GTF2A1, SNX8, ZNF236, DONSON, DCAF7, KHDRBS3, KLF13, MYH9, SCAMP1, BEGAIN, ACADM, POLR2M, EIF3E, PCGF5,
KCNIP2, AZI2, TRBJ2-6, PPP3CA, CTDSPL, RASGRP1, SPIB, CHMP5, B3GNT2, WDCP, ZSCAN26, RAP1A, SATB2, BEND5, RCOR2, ZFTRAF1, FREM1, NUP98, PMS2, NTF3, CORO2A, MORN1, NDUFS6, COL4A1, FOXE1,
DGCR8, TMEM33, DOCK9, RPL3, PSTK, PCIF1, PARD3, CHD6, MCM10, SYTL2, MFSD6, IRF5, AR, LIN7B, OLFM3, TMEM185A, PPP1R3C, GLB1L3, CCDC6, PXYLP1, EEIG1, WNT6, LEMD2, HNRNPA2B1, TIAM1,
KDELR2, CREBRF, ATP11C, SHANK2, JPH2, SLC25A36, RSRC1, MAK16, ALDH1A3, HAPLN1, MCL1, FBH1, AKT3, SLC36A1, MGAT4B, TMEM87B, PITPNA, KCNB2, CYP26B1, H2AC6, FBXO31, ZNF775, LRRC57, ZNF516, NME7,
OTULIN, STS, ERLIN1, STK38L, LTAP1, RBCK1, B3GNT4, H1-10, NCS1, BMPR1A, LSM6, PEAR1, RHBDD1, GAR1, OPRD1, COPS7B, ATP6V1B2, TMCC1, ZNF574, XK, BCR, KLF7, DCLRE1B, RSPO3, DPP9,
RABGAP1L, TFG, FBXO17, ZBTB38, PRKAB2, PACSIN1, AGPAT3, NUMA1, SYNJ2, STEAP1, DSE, SEC11C, FER, RAG1, PPHLN1, OSBPL6, SGK3, TJP1, KCTD18, SRRM5, HELQ, PUS7, SOX8, MFF, HDHD2,
MDGA2, CEP19, RGS22, ATP5PF, ZC3H11A, CT62, RPN2, ACAP3, GSG1L, L3MBTL3, BASP1, ELAC1, RALYL, FCSK, PLPPR1, MAP3K20, FKBP8, EPHB3, ADGRB3, ARHGEF11, CCNB2, PHF19, VEGFB, PLTP, CERS4,
CACNA2D3, USP39, EZH2, CCDC126, MIB1, THSD7A, PAIP2, AMH, UFSP1, BCKDK, GSTK1, DRC4, KMT2B, BEX3, ERICH3, LPGAT1, SPAG4, ADIPOR1, PTGDS, VMP1, ADARB2, AKAP8, YIPF4, ABCG1, ARAP2,
MRTFB, ME3, KCNK1, THSD1, FOXP1, ARHGAP6, MLH1, LAMA2, ANKS1B, OTP, RNF166, PNMA2, PELI2, SNRPN, CARD11, SYMPK, SMCO4, CAD, RHOBTB3, DNAJB11, PBX1, GADD45B, SLC13A5, TMEM44, CRMP1,
PDZD7, MSL1, COL6A2, DBNDD2, PCNA, TRABD2B, SLBP, ETV6, RBBP8, SPAG1, GET4, TIGD5, PDCD2, TJP2, GRM2, RAC3, SPATA1, HSD11B1L, CSTPP1, TACC1, C5orf24, CD200, WWTR1, TBC1D10C, GSE1,
POLDIP2, LRRC9, SMPD4, SLAIN1, TSSC4, DSG2, FUT6, MFSD12, ADCY6, ING5, KCNS1, LRFN2, GSPT1, PPP1R15B, HAGHL, FPGS, ANKRA2, SFT2D1, TCHP, AK5, NAPEPLD, NHSL3, TBCB, PPP1CA, SAMD4A,
IL17RD, ANKRD6, KANK2, DMRT3, RHOF, BLTP2, ALDH5A1, PDGFC, UBAP2L, PLEKHG5, GGH, RNPC3, NEU1, RAB11FIP4, MOB3C, CDC42EP4, UBE2H, ADAMTSL4, PTCD1, ZBTB41, GLI2, ANO9, SRSF10, SLC35H1, FJX1,
NFIX, ZNF792, GUCY1A1, SKOR2, CDK11B, MXRA5, ARHGEF19, TRBJ2-7, DYNC1I1, AKAP19, MARS1, GOLGA3, GPR39, GPSM2, MICB, ZNF367, VPS51, NETO1, IGFL4, NIBAN2, RMDN2, PRSS27, ENO2, PDE4D, ABCG2

Transcription factor: SALL3 (spalt like transcription factor 3)
